SPTA1 (Homo sapiens): relations recorded in curated interaction databases

SPTA1 interacts with ABI1 (IntAct/HPRD) [PMID 9593709]; ABL1 (BioGRID) [PMID 9593709]; ACTA1 (BioGRID/HPRD) [PMID 2936753, 16889989]; ACTB (DIP) [PMID 12044158]; ADAM10 (IntAct) [PMID 25036101]; ADD1 (HPRD) [PMID 3600811]; AGR2 (BioGRID) [PMID 30575818]; ANK1 (BioGRID) [PMID 2971657, 15929114]; APP (BioGRID) [PMID 16049941]; BCAM (IntAct) [PMID 23219802]; BCKDK (IntAct/BioGRID) [PMID 32296183]; BRIP1 (BioGRID) [PMID 16889989]; BTK (IntAct/BioGRID) [PMID 21080425]; C21orf58 (BioGRID) [PMID 32296183]; CBL (IntAct/BioGRID) [PMID 19380743]; CCDC185 (IntAct/BioGRID) [PMID 32296183]; CEP250 (BioGRID) [PMID 33961781]; CIMAP1B (IntAct/BioGRID) [PMID 32296183]; CUL4A (BioGRID) [PMID 32235678]; DCAF15 (BioGRID) [PMID 31452512]; DGCR6L (IntAct/BioGRID) [PMID 32296183]; EMD (BioGRID) [PMID 16889989]; ENAH (IntAct/HPRD) [PMID 16336193]; EPB41 (DIP) [PMID 12044158]; EPB41L2 (DIP) [PMID 12044158].
SPTA1 interacts with EPB41L3 (DIP/BioGRID) [PMID 12044158, 16889989]; ERCC1 (BioGRID) [PMID 16889989]; ERCC2 (BioGRID) [PMID 16889989]; ERCC3 (BioGRID) [PMID 16889989]; ERCC4 (BioGRID) [PMID 12571280, 16889989]; ERCC5 (BioGRID) [PMID 16889989]; ERCC6 (BioGRID) [PMID 16889989]; EVL (IntAct) [PMID 16336193]; EXOSC5 (IntAct/BioGRID) [PMID 32296183]; EZR (BioGRID) [PMID 14625392]; FANCA (BioGRID) [PMID 12571280, 16889989]; FANCC (BioGRID/HPRD) [PMID 10551855, 16889989]; FANCD2 (BioGRID) [PMID 16889989]; FANCF (BioGRID) [PMID 16889989]; FANCG (BioGRID) [PMID 16889989]; FASLG (IntAct/BioGRID) [PMID 19807924]; FLOT1 (IntAct) [PMID 23219802]; FLOT2 (IntAct) [PMID 23219802]; GADD45GIP1 (IntAct/BioGRID) [PMID 32296183]; GAN (BioGRID) [PMID 26460568]; H3-4 (IntAct/BioGRID) [PMID 30021884]; H4C1 (BioGRID) [PMID 30804502]; H4C11 (BioGRID) [PMID 30804502]; H4C12 (BioGRID) [PMID 30804502]; H4C13 (BioGRID) [PMID 30804502].
SPTA1 interacts with H4C14 (BioGRID) [PMID 30804502]; H4C15 (BioGRID) [PMID 30804502]; H4C16 (BioGRID) [PMID 30804502]; H4C2 (BioGRID) [PMID 30804502]; H4C3 (BioGRID) [PMID 30804502]; H4C4 (BioGRID) [PMID 30804502]; H4C5 (BioGRID) [PMID 30804502]; H4C6 (BioGRID) [PMID 30804502]; H4C8 (BioGRID) [PMID 30804502]; H4C9 (BioGRID) [PMID 30804502]; HNRNPA2B1 (BioGRID) [PMID 16889989]; HRAS (BioGRID) [PMID 30442766]; ICAM4 (IntAct) [PMID 23219802]; KRAS (BioGRID) [PMID 30442766]; KRT75 (IntAct/BioGRID) [PMID 32296183]; LMNA (BioGRID) [PMID 16889989]; MRE11 (BioGRID) [PMID 16889989]; MYBL2 (BioGRID) [PMID 18548008]; NCOA3 (BioGRID) [PMID 16051665]; NRAS (BioGRID) [PMID 30442766]; PARP1 (IntAct/BioGRID) [PMID 30021884]; PKP2 (IntAct/BioGRID) [PMID 32296183]; PLEC (BioGRID/HPRD) [PMID 3027087]; PML (BioGRID) [PMID 16889989]; PRSS21 (HPRD) [PMID 16336193].
SPTA1 interacts with PTEN (BioGRID) [PMID 30631154]; PTPN22 (BioGRID) [PMID 16461343]; PTPRO (BioGRID) [PMID 23533167]; RAD23B (BioGRID) [PMID 16889989]; RAD50 (BioGRID) [PMID 16889989]; RAD51 (BioGRID) [PMID 16889989]; RPA1 (BioGRID) [PMID 16889989]; RPA2 (BioGRID) [PMID 16889989]; RPSA (BioGRID) [PMID 16889989]; SHC1 (IntAct/BioGRID) [PMID 19380743]; SLC14A1 (IntAct) [PMID 23219802]; SLC2A1 (IntAct) [PMID 23219802]; SLC40A1 (IntAct) [PMID 23219802]; SLC4A1 (IntAct) [PMID 23219802]; SLC9A2 (BioGRID/HPRD) [PMID 10187839]; SMARCA2 (BioGRID) [PMID 16889989]; SMARCA4 (BioGRID) [PMID 16889989]; SNIP1 (BioGRID) [PMID 30404004]; SPTB (IntAct/DIP/BioGRID/HPRD) [PMID 1634521, 8226774, 12044158, 12820899, 20197550, 23219802 and 1 more]; SPTBN1 (IntAct) [PMID 12820899]; SPTBN2 (HPRD) [PMID 10852813]; SPTBN4 (BioGRID) [PMID 16889989]; STOM (IntAct) [PMID 23219802]; TP53 (BioGRID) [PMID 32807901]; TSHZ2 (IntAct/BioGRID) [PMID 32296183].
SPTA1 interacts with TXN2 (IntAct/BioGRID) [PMID 32296183]; UBASH3B (IntAct/BioGRID) [PMID 19380743]; UBE2A (BioGRID) [PMID 28031328]; USP11 (BioGRID) [PMID 28040451]; VASP (IntAct/HPRD) [PMID 16336193]; XPA (BioGRID) [PMID 16889989]; XRCC2 (BioGRID) [PMID 16889989]; XRCC5 (BioGRID) [PMID 16889989]; XRCC6 (BioGRID) [PMID 16889989]; YWHAQ (BioGRID) [PMID 15161933]; ZNF326 (IntAct/BioGRID) [PMID 32296183].
SPTA1 is in a complex with SPTB (IntAct) [PMID 12820899, 14681455, 20197550].